FOXD3 (forkhead box D3)
Homo sapiens, GTRD 20.06

Method: at least one ChIP-seq meta-cluster of the factor in the promoter, -1000 to +100 bp from the transcription start site

Bound genes (39):
AC006483.2, AC136475.5, AFF4-DT, ARHGAP31-AS1, BAP1, BX539320.1, CAPZB, CCDC68, CHKA, COMT, CSTB, CUL4A, DUSP28, ENSG00000255236, FAAP20, FAIM, HES4, HIVEP1, ISG15, LNC-LBCS, PCID2, PHF1, PHF7, RAB11B-AS1, RRAS,
SEL1L3, SEPTIN10, SERPINB1, SLC2A10, SLC37A1, SLC43A3, SOWAHC, SRRM2, TLK2, TRIM26, UBE2E1, USP24, ZMYM4, ZNF280D
